Organism: Rattus norvegicus
Source: Gene Ontology annotations
Aspect: biological process
Evidence codes: IBA biological aspect of ancestor; IDA direct assay; IEA electronic annotation; ISO sequence orthology; ISS sequence or structural similarity; TAS traceable author statement

Genes annotated directly (12):
- Dffb: acts upstream of or within, ISO | involved in, IDA PMID:11425895; IEA; IBA; ISO
- Dnase2 (deoxyribonuclease 2, lysosomal): involved in, IBA
- Vps54 (VPS54 subunit of GARP complex): involved in, ISO
- Nme1 (NME/NM23 nucleoside diphosphate kinase 1): involved in, ISS; ISO
- Foxl2 (forkhead box L2): involved in, ISO
- Dnase2b (deoxyribonuclease 2 beta): involved in, IBA
- Cck (cholecystokinin): involved in, IDA PMID:11964411
- Exog (exo/endonuclease G): involved in, IBA
- Blvra (biliverdin reductase A): acts upstream of or within, ISO
- Dffa: involved in, IEA
- Endog (endonuclease G): acts upstream of or within, ISO
- Dnase1l3 (deoxyribonuclease 1L3): acts upstream of or within, ISO | involved in, TAS PMID:9665719; IBA; IEA; ISO

GO term: apoptotic DNA fragmentation
The cleavage of DNA during apoptosis, which usually occurs in two stages: cleavage into fragments of about 50 kbp followed by cleavage between nucleosomes to yield 200 bp fragments.
Identifier: GO:0006309
Synonyms: DNA catabolic process during apoptosis; DNA catabolism during apoptosis; DNA fragmentation involved in apoptotic nuclear change; endonucleolytic DNA catabolic process involved in apoptosis
Parent terms: is a DNA catabolic process; part of apoptotic nuclear changes
